Organism: Homo sapiens
Source: Gene Ontology annotations
Aspect: biological process
Evidence codes: TAS traceable author statement

Genes annotated directly (1):
- ICAM1 (intercellular adhesion molecule 1): involved in, TAS PMID:16038038

Further genes annotated to more specific terms (84):
- SPI1 (Spi-1 proto-oncogene)
- CD226 (CD226 molecule)
- KLRD1 (killer cell lectin like receptor D1)
- ARRB2 (arrestin beta 2)
- NOS2 (nitric oxide synthase 2)
- HLA-G (major histocompatibility complex, class I, G)
- PTPRC (protein tyrosine phosphatase receptor type C)
- ULBP2 (UL16 binding protein 2)
- HLA-B (major histocompatibility complex, class I, B)
- KLRC1 (killer cell lectin like receptor C1)
- CRK (CRK proto-oncogene, adaptor protein)
- ULBP1 (UL16 binding protein 1)
- IL23R (interleukin 23 receptor)
- CEACAM1 (CEA cell adhesion molecule 1)
- SERPINB4 (serpin family B member 4)
- TIGIT (T cell immunoreceptor with Ig and ITIM domains)
- LGALS9 (galectin 9)
- NECTIN2 (nectin cell adhesion molecule 2)
- RAET1L (retinoic acid early transcript 1L)
- LAMP1 (lysosome associated membrane protein 1)
- KLRC4 (killer cell lectin like receptor C4)
- LEP (leptin)
- CD1E (CD1e molecule)
- CD1D (CD1d molecule)
- HLA-DRA (major histocompatibility complex, class II, DR alpha)
- RIPK3 (receptor interacting serine/threonine kinase 3)
- ITGAM (integrin subunit alpha M)
- XCL1 (X-C motif chemokine ligand 1)
- AGER (advanced glycosylation end-product specific receptor)
- NCR3 (natural cytotoxicity triggering receptor 3)
- HLA-F (major histocompatibility complex, class I, F)
- CYRIB (CYFIP related Rac1 interactor B)
- MR1 (major histocompatibility complex, class I-related)
- HLA-DRB1 (major histocompatibility complex, class II, DR beta 1)
- RASGRP1 (RAS guanyl releasing protein 1)
- STAP1 (signal transducing adaptor family member 1)
- IL12RB1 (interleukin 12 receptor subunit beta 1)
- KIR2DL4 (killer cell immunoglobulin like receptor, two Ig domains and long cytoplasmic tail 4)
- KLRC3 (killer cell lectin like receptor C3)
- AP1G1 (adaptor related protein complex 1 subunit gamma 1)
- IL12B (interleukin 12B)
- CD1A (CD1a molecule)
- KLRK1 (killer cell lectin like receptor K1)
- PVR (PVR cell adhesion molecule)
- LILRB1 (leukocyte immunoglobulin like receptor B1)
- FADD (Fas associated via death domain)
- STX7 (syntaxin 7)
- NCKAP1L (NCK associated protein 1 like)
- GRB2 (growth factor receptor bound protein 2)
- CX3CR1 (C-X3-C motif chemokine receptor 1)
- DNASE1 (deoxyribonuclease 1)
- CD1C (CD1c molecule)
- KLRC2 (killer cell lectin like receptor C2)
- HAVCR2 (hepatitis A virus cellular receptor 2)
- INPP5D (inositol polyphosphate-5-phosphatase D)
- CD1B (CD1b molecule)
- HLA-A (major histocompatibility complex, class I, A)
- CLEC12B (C-type lectin domain family 12 member B)
- PIK3R6 (phosphoinositide-3-kinase regulatory subunit 6)
- ULBP3 (UL16 binding protein 3)
- HLA-H (major histocompatibility complex, class I, H (pseudogene))
- FCGR2B (Fc gamma receptor IIb)
- KLRB1 (killer cell lectin like receptor B1)
- HLA-C (major histocompatibility complex, class I, C)
- DNASE1L3 (deoxyribonuclease 1L3)
- AZGP1 (alpha-2-glycoprotein 1, zinc-binding)
- HLA-E (major histocompatibility complex, class I, E)
- RAET1G (retinoic acid early transcript 1G)
- RAET1E (retinoic acid early transcript 1E)
- SERPINB9 (serpin family B member 9)
- PIK3C3 (phosphatidylinositol 3-kinase catalytic subunit type 3)
- TGFB1 (transforming growth factor beta 1)
- CRTAM (cytotoxic and regulatory T cell molecule)
- CADM1 (cell adhesion molecule 1)
- TYROBP (transmembrane immune signaling adaptor TYROBP)
- NECTIN4 (nectin cell adhesion molecule 4)
- IL12A (interleukin 12A)
- NCR1 (natural cytotoxicity triggering receptor 1)
- CD160 (CD160 molecule)
- IL23A (interleukin 23 subunit alpha)
- SLAMF6 (SLAM family member 6)
- SLC22A13 (solute carrier family 22 member 13)
- MICA (MHC class I polypeptide-related sequence A)
- IL21 (interleukin 21)

GO term: regulation of leukocyte mediated cytotoxicity
Any process that modulates the frequency, rate, or extent of leukocyte mediated cytotoxicity.
Identifier: GO:0001910
Synonyms: regulation of immune cell mediated cell death; regulation of immune cell mediated cell killing; regulation of immune cell mediated cytotoxicity; regulation of leucocyte mediated cytotoxicity
Parent terms: is a regulation of leukocyte mediated immunity; is a regulation of cell killing
Regulates: regulates leukocyte mediated cytotoxicity
Child terms with annotated genes: regulation of antibody-dependent cellular cytotoxicity (2); negative regulation of leukocyte mediated cytotoxicity (29); positive regulation of leukocyte mediated cytotoxicity (56); regulation of T cell mediated cytotoxicity (43); regulation of natural killer cell mediated cytotoxicity (48); regulation of neutrophil mediated cytotoxicity (2); regulation of microglial cell mediated cytotoxicity (5)
